Organism: Homo sapiens
Source: Probes & Drugs

Targets (5):
- SIRT3 (sirtuin 3): activator; biochemical pActivity 7.58
- RORC (RAR related orphan receptor C): biochemical pActivity 4.65
- NPC1 (NPC intracellular cholesterol transporter 1): biochemical pActivity 5.85
- TIMM10 (translocase of inner mitochondrial membrane 10): biochemical pActivity 4.64
- RAB9A (RAB9A, member RAS oncogene family): biochemical pActivity 6.05

Compound: SIRT3 activator 5329973
